Organism: Homo sapiens
Source: miEAA, miRTarBase mature

microRNAs (32):
hsa-miR-1277-5p, hsa-miR-130a-3p, hsa-miR-130b-3p, hsa-miR-1827, hsa-miR-1910-3p, hsa-miR-19a-3p, hsa-miR-19b-3p, hsa-miR-2116-5p, hsa-miR-218-5p, hsa-miR-22-5p, hsa-miR-301a-3p, hsa-miR-301b-3p, hsa-miR-302b-5p, hsa-miR-302d-5p, hsa-miR-3666, hsa-miR-374a-5p, hsa-miR-374b-5p, hsa-miR-4257, hsa-miR-4295, hsa-miR-4470, hsa-miR-4473, hsa-miR-4517, hsa-miR-454-3p, hsa-miR-4671-3p, hsa-miR-4677-5p,
hsa-miR-484, hsa-miR-5197-5p, hsa-miR-567, hsa-miR-5692a, hsa-miR-6511a-5p, hsa-miR-6847-5p, hsa-miR-944

microRNA set: MB21D2
